Organism: Homo sapiens
Source: Rat Genome Database disease ontology annotations
Evidence codes: IAGP association of genotype and phenotype; ISS sequence or structural similarity

Genes annotated directly (19):
- GCK (glucokinase): IAGP from ClinVar; IAGP from ClinVar PMID:10426385; IAGP from ClinVar PMID:10447526; 41 more
- KIF11 (kinesin family member 11): IAGP from ClinVar PMID:25741868
- HNF1A (HNF1 homeobox A): IAGP from ClinVar; IAGP from ClinVar PMID:10027594; IAGP from ClinVar PMID:10078571; 36 more
- HNF1B (HNF1 homeobox B): IAGP from ClinVar; IAGP from ClinVar PMID:11317673; IAGP from ClinVar PMID:11845238; 9 more
- CEL (carboxyl ester lipase): IAGP from ClinVar PMID:25741868
- HNF4A (hepatocyte nuclear factor 4 alpha): IAGP from ClinVar; IAGP from ClinVar PMID:10051618; IAGP from ClinVar PMID:10227563; 14 more
- ACAN (aggrecan): IAGP from ClinVar PMID:16080123
- MAFA (MAF bZIP transcription factor A): ISS from MouseDO
- PTF1A (pancreas associated transcription factor 1a): IAGP from ClinVar PMID:25741868
- TGM2 (transglutaminase 2): ISS from MouseDO
- KCNJ11 (potassium inwardly rectifying channel subfamily J member 11): IAGP from ClinVar PMID:10559219; IAGP from ClinVar PMID:12524280; IAGP from ClinVar PMID:14692646; 11 more
- BLK (BLK proto-oncogene, Src family tyrosine kinase): IAGP from ClinVar
- PAX4 (paired box 4): IAGP from ClinVar; IAGP from ClinVar PMID:18414213
- ABCC8 (ATP binding cassette subfamily C member 8): IAGP from ClinVar PMID:10204114; IAGP from ClinVar PMID:10338089; IAGP from ClinVar PMID:10447255; 11 more
- PDX1 (pancreatic and duodenal homeobox 1): IAGP from ClinVar; IAGP from ClinVar PMID:10545530; IAGP from ClinVar PMID:17592437; 6 more
- MLKL (mixed lineage kinase domain like pseudokinase): IAGP from ClinVar PMID:25741868
- NOD2 (nucleotide binding oligomerization domain containing 2): IAGP from ClinVar PMID:11385576; IAGP from ClinVar PMID:25741868
- RFX6 (regulatory factor X6): IAGP from ClinVar PMID:25741868
- INS (insulin): ISS from MouseDO

Further genes annotated to more specific terms (99):
- ABCA1 (ATP binding cassette subfamily A member 1)
- ABCG8 (ATP binding cassette subfamily G member 8)
- ACADS (acyl-CoA dehydrogenase short chain)
- AGRN (agrin)
- AHI1 (Abelson helper integration site 1)
- AKT2 (AKT serine/threonine kinase 2)
- ALMS1 (ALMS1 centrosome and basal body associated protein)
- APC (APC regulator of Wnt signaling pathway)
- APOA1 (apolipoprotein A1)
- APOB (apolipoprotein B)
- APOE (apolipoprotein E)
- APPL1 (adaptor protein, phosphotyrosine interacting with PH domain and leucine zipper 1)
- ASH1L (ASH1 like histone lysine methyltransferase)
- ATM (ATM serine/threonine kinase)
- BBS1 (Bardet-Biedl syndrome 1)
- BRCA2 (BRCA2 DNA repair associated)
- BTD (biotinidase)
- CAV1 (caveolin 1)
- CCDC78 (coiled-coil domain containing 78)
- CD36 (CD36 molecule (CD36 blood group))
- CEP290 (centrosomal protein 290)
- CHEK2 (checkpoint kinase 2)
- CHMP2B (charged multivesicular body protein 2B)
- CLCN1 (chloride voltage-gated channel 1)
- COL11A1 (collagen type XI alpha 1 chain)
- COL4A1 (collagen type IV alpha 1 chain)
- COL5A1 (collagen type V alpha 1 chain)
- CTNNA1 (catenin alpha 1)
- CUBN (cubilin)
- CUL4B (cullin 4B)
- DKC1 (dyskerin pseudouridine synthase 1)
- DSP (desmoplakin)
- ENPP1 (ectonucleotide pyrophosphatase/phosphodiesterase 1)
- EXT2 (exostosin glycosyltransferase 2)
- FANCG (FA complementation group G)
- FKRP (fukutin related protein)
- GATA4 (GATA binding protein 4)
- GJB2 (gap junction protein beta 2)
- GLIS3 (GLIS family zinc finger 3)
- GLP1R (glucagon like peptide 1 receptor)
- GNAS (GNAS complex locus)
- GPD2 (glycerol-3-phosphate dehydrogenase 2)
- GPIHBP1 (glycosylphosphatidylinositol anchored high density lipoprotein binding protein 1)
- H1-4 (H1.4 linker histone, cluster member)
- IFT172 (intraflagellar transport 172)
- IFT57 (intraflagellar transport 57)
- IFT74 (intraflagellar transport 74)
- INSR (insulin receptor)
- IRS1 (insulin receptor substrate 1)
- IRS2 (insulin receptor substrate 2)
- KLF11 (KLF transcription factor 11)
- KSR2 (kinase suppressor of ras 2)
- LIPC (lipase C, hepatic type)
- LMF1 (lipase maturation factor 1)
- LONP1 (lon peptidase 1, mitochondrial)
- LPL (lipoprotein lipase)
- LRSAM1 (leucine rich repeat and sterile alpha motif containing 1)
- MAN2B1 (mannosidase alpha class 2B member 1)
- MAPK8IP1 (mitogen-activated protein kinase 8 interacting protein 1)
- MC4R (melanocortin 4 receptor)
- MEFV (MEFV innate immunity regulator, pyrin)
- MEN1 (menin 1)
- MKS1 (MKS transition zone complex subunit 1)
- MPO (myeloperoxidase)
- MT-CO1 (mitochondrially encoded cytochrome c oxidase I)
- MT-TL1 (mitochondrially encoded tRNA leucine 1 (UUA/G))
- NEUROD1 (neuronal differentiation 1)
- NF1 (neurofibromin 1)
- NLRP3 (NLR family pyrin domain containing 3)
- PARK7 (Parkinsonism associated deglycase)
- PAX2 (paired box 2)
- PCSK9 (proprotein convertase subtilisin/kexin type 9)
- PLCG2 (phospholipase C gamma 2)
- PMS2 (PMS1 homolog 2, mismatch repair system component)
- POMC (proopiomelanocortin)
- PPARG (peroxisome proliferator activated receptor gamma)
- PPP1R3A (protein phosphatase 1 regulatory subunit 3A)
- PRKAG2 (protein kinase AMP-activated non-catalytic subunit gamma 2)
- PRMT7 (protein arginine methyltransferase 7)
- PSMG2 (proteasome assembly chaperone 2)
- RBPJ (recombination signal binding protein for immunoglobulin kappa J region)
- RBPJL (recombination signal binding protein for immunoglobulin kappa J region like)
- RYR1 (ryanodine receptor 1)
- SCAF1 (SR-related CTD associated factor 1)
- SCN4A (sodium voltage-gated channel alpha subunit 4)
- SCNN1B (sodium channel epithelial 1 subunit beta)
- SDCCAG8 (SHH signaling and ciliogenesis regulator SDCCAG8)
- SIM1 (SIM bHLH transcription factor 1)
- SLC2A2 (solute carrier family 2 member 2)
- SLC30A8 (solute carrier family 30 member 8)
- SLC5A2 (solute carrier family 5 member 2)
- STK11 (serine/threonine kinase 11)
- TCF7L2 (transcription factor 7 like 2)
- TGFBR2 (transforming growth factor beta receptor 2)
- TNFRSF13B (TNF receptor superfamily member 13B)
- UCP2 (uncoupling protein 2)
- UNG (uracil DNA glycosylase)
- VPS13B (vacuolar protein sorting 13 homolog B)
- WFS1 (wolframin ER transmembrane glycoprotein)

Disease: maturity-onset diabetes of the young
A diabetes mellitus that has material basis in autosomal dominant inheritance of mutations in the MODY genes impacting beta-cell function, typically occurring before 25 years of age and caused by primary insulin secretion defects.
Identifier: DOID:0050524
Synonyms: Mason-type diabetes; maturity-onset diabetes mellitus in young; MODY
Parent terms: is a autosomal dominant disease; is a diabetes mellitus
Child terms with annotated genes: Fanconi renotubular syndrome 4 (2); maturity-onset diabetes of the young type 1 (106); maturity-onset diabetes of the young type 2 (3); renal cysts and diabetes syndrome (5); maturity-onset diabetes of the young type 3 (4); maturity-onset diabetes of the young type 4 (1); maturity-onset diabetes of the young type 6 (1); maturity-onset diabetes of the young type 8 (1); maturity-onset diabetes of the young type 7 (1); maturity-onset diabetes of the young type 9 (1); maturity-onset diabetes of the young type 10 (1); maturity-onset diabetes of the young type 11 (1); maturity-onset diabetes of the young type 13 (1); maturity-onset diabetes of the young type 14 (1); maturity-onset diabetes of the young type 12 (1)
